Organism: Canis lupus familiaris
Source: Gene Ontology annotations
Aspect: biological process
Evidence codes: IBA biological aspect of ancestor; IEA electronic annotation

Genes annotated directly (3):
- RDH10 (retinol dehydrogenase 10): involved in, IEA
- ALDH8A1 (aldehyde dehydrogenase 8 family member A1): involved in, IEA
- ALDH1A3 (aldehyde dehydrogenase 1 family member A3): involved in, IEA

Genes annotated directly: involved in, IBA; IEA (6):
BCO1, BCO2, DHRS4, RDH13, RPE65, SDR16C5

GO term: retinal metabolic process
The chemical reactions and pathways involving retinal, a compound that plays an important role in the visual process in most vertebrates. In the retina, retinal combines with opsins to form visual pigments. Retinal is one of the forms of vitamin A.
Identifier: GO:0042574
Synonyms: retinal metabolism; retinaldehyde metabolic process; retinaldehyde metabolism
Parent terms: is a retinoid metabolic process; is a aldehyde metabolic process; is a olefinic compound metabolic process
